Organism: Homo sapiens
Source: miEAA, NPInter mature

microRNAs (230):
hsa-miR-133a-3p, hsa-miR-211-5p, hsa-miR-3149, hsa-miR-600, hsa-miR-10b-3p, hsa-miR-1277-3p, hsa-miR-2052, hsa-miR-103a-2-5p, hsa-miR-3065-3p, hsa-miR-199b-3p, hsa-miR-556-3p, hsa-miR-320b, hsa-miR-484, hsa-miR-3123, hsa-miR-33b-3p, hsa-miR-519c-3p, hsa-miR-302a-3p, hsa-miR-1323, hsa-miR-1271-5p, hsa-miR-182-3p, hsa-miR-23b-3p, hsa-miR-144-3p, hsa-miR-1283, hsa-miR-199b-5p, hsa-miR-376c-3p,
hsa-miR-24-2-5p, hsa-miR-4307, hsa-miR-18b-3p, hsa-miR-29a-3p, hsa-miR-210-3p, hsa-miR-1288-3p, hsa-miR-140-3p, hsa-miR-33a-3p, hsa-miR-548p, hsa-miR-379-3p, hsa-miR-320d, hsa-miR-153-3p, hsa-miR-1207-3p, hsa-miR-374a-3p, hsa-miR-888-3p, hsa-miR-3140-3p, hsa-miR-493-3p, hsa-miR-302c-3p, hsa-miR-4289, hsa-miR-335-3p, hsa-miR-199a-5p, hsa-miR-518a-3p, hsa-miR-106b-3p, hsa-miR-203a-3p, hsa-miR-520d-3p,
hsa-miR-212-3p, hsa-miR-944, hsa-miR-543, hsa-miR-520h, hsa-miR-764, hsa-miR-708-3p, hsa-miR-575, hsa-miR-380-3p, hsa-miR-23c, hsa-miR-1179, hsa-miR-1255a, hsa-miR-889-3p, hsa-miR-4312, hsa-miR-331-3p, hsa-miR-3128, hsa-miR-3188, hsa-miR-497-3p, hsa-miR-7-1-3p, hsa-miR-645, hsa-miR-323a-3p, hsa-miR-548d-3p, hsa-miR-586, hsa-miR-593-3p, hsa-miR-3144-3p, hsa-miR-454-3p,
hsa-miR-576-3p, hsa-miR-3074-3p, hsa-miR-17-3p, hsa-miR-3146, hsa-miR-410-3p, hsa-miR-1276, hsa-miR-520g-3p, hsa-miR-526b-3p, hsa-miR-106a-3p, hsa-miR-151a-3p, hsa-miR-34b-3p, hsa-miR-340-3p, hsa-miR-892c-3p, hsa-miR-548o-3p, hsa-miR-519a-3p, hsa-miR-548x-3p, hsa-miR-371a-3p, hsa-miR-340-5p, hsa-miR-346, hsa-miR-508-3p, hsa-miR-320a-3p, hsa-miR-616-3p, hsa-miR-16-2-3p, hsa-miR-376a-3p, hsa-miR-373-3p,
hsa-miR-15a-3p, hsa-miR-152-3p, hsa-miR-548m, hsa-miR-206, hsa-miR-527, hsa-miR-1911-3p, hsa-miR-519d-3p, hsa-miR-495-3p, hsa-miR-3145-3p, hsa-miR-18b-5p, hsa-miR-23a-3p, hsa-miR-1272, hsa-miR-141-3p, hsa-miR-133b, hsa-miR-3666, hsa-miR-3139, hsa-miR-130b-3p, hsa-miR-1322, hsa-miR-549a-3p, hsa-miR-4255, hsa-miR-552-3p, hsa-miR-494-3p, hsa-miR-143-3p, hsa-miR-632, hsa-miR-2116-3p,
hsa-miR-4311, hsa-miR-7-2-3p, hsa-miR-28-3p, hsa-miR-301a-3p, hsa-miR-4735-5p, hsa-miR-10a-3p, hsa-miR-199a-3p, hsa-miR-509-3-5p, hsa-miR-135a-3p, hsa-miR-412-3p, hsa-miR-20a-3p, hsa-miR-132-3p, hsa-miR-301b-3p, hsa-miR-98-5p, hsa-miR-3193, hsa-miR-320e, hsa-miR-4295, hsa-miR-214-3p, hsa-miR-3148, hsa-miR-582-3p, hsa-miR-142-3p, hsa-miR-2053, hsa-miR-3163, hsa-miR-610, hsa-miR-661,
hsa-miR-3171, hsa-miR-376b-3p, hsa-miR-130a-3p, hsa-miR-221-3p, hsa-miR-139-3p, hsa-miR-517b-3p, hsa-miR-217-5p, hsa-miR-1279, hsa-miR-4264, hsa-miR-568, hsa-miR-767-3p, hsa-miR-323b-3p, hsa-miR-509-3p, hsa-miR-1-3p, hsa-miR-3121-3p, hsa-miR-411-3p, hsa-miR-1248, hsa-miR-525-3p, hsa-miR-513b-5p, hsa-miR-577, hsa-miR-466, hsa-miR-3129-5p, hsa-miR-194-5p, hsa-miR-375-3p, hsa-miR-625-3p,
hsa-miR-320c, hsa-miR-519b-3p, hsa-miR-1178-3p, hsa-miR-5688, hsa-miR-513a-3p, hsa-miR-3133, hsa-miR-643, hsa-miR-548c-3p, hsa-miR-338-3p, hsa-miR-374b-3p, hsa-miR-223-3p, hsa-miR-93-3p, hsa-miR-452-3p, hsa-miR-299-3p, hsa-miR-4261, hsa-miR-581, hsa-miR-4676-3p, hsa-miR-4270, hsa-miR-1290, hsa-miR-204-5p, hsa-miR-545-3p, hsa-miR-2278, hsa-miR-16-1-3p, hsa-miR-96-3p, hsa-miR-450b-3p,
hsa-miR-6807-3p, hsa-miR-433-3p, hsa-miR-487a-3p, hsa-miR-4280, hsa-miR-4288, hsa-miR-640, hsa-miR-4310, hsa-miR-558, hsa-miR-4266, hsa-miR-583, hsa-miR-154-3p, hsa-miR-3155a, hsa-miR-195-3p, hsa-miR-570-3p, hsa-miR-613, hsa-miR-18a-3p, hsa-miR-935, hsa-miR-629-3p, hsa-miR-19b-1-5p, hsa-miR-4282, hsa-miR-4735-3p, hsa-miR-3143, hsa-miR-524-3p, hsa-miR-3152-3p, hsa-miR-361-3p,
hsa-miR-622, hsa-miR-578, hsa-miR-15b-3p, hsa-miR-802, hsa-miR-3160-3p

microRNA set: HIF1A
